GO term: 2-methylcitrate dehydratase activity
Species: Escherichia coli K-12
Database: Gene Ontology annotations
Description: Catalysis of the reaction: (2S,3S)-2-methylcitrate = cis-2-methylaconitate + H2O.
Identifier: GO:0047547
Parent terms: is a hydro-lyase activity
Aspect: molecular function
Evidence codes: IDA direct assay; IEA electronic annotation

Genes annotated directly (1):
- prpD (2-methylcitrate dehydratase): enables, IDA PMID:11782506; IDA PMID:12473114; IEA
